Organism: Macaca mulatta
Source: Gene Ontology annotations
Aspect: biological process
Evidence codes: IEA electronic annotation

Genes annotated directly (1):
- GATA6 (GATA binding protein 6): involved in, IEA

GO term: negative regulation of transforming growth factor beta2 production
Any process that stops, prevents, or reduces the frequency, rate, or extent of production of transforming growth factor-beta2.
Identifier: GO:0032912
Synonyms: down regulation of transforming growth factor-beta2 production; down-regulation of transforming growth factor-beta2 production; downregulation of transforming growth factor-beta2 production; negative regulation of TGF-B2 production; negative regulation of TGFB2 production; negative regulation of transforming growth factor-beta2 production
Parent terms: is a regulation of transforming growth factor beta2 production; is a negative regulation of transforming growth factor beta production
Regulates: negatively regulates transforming growth factor beta2 production
